Organism: Homo sapiens
Source: Human Phenotype Ontology gene annotations

Genes with this phenotype in their diseases (6):
- FANCL (FA complementation group L): Fanconi anemia complementation group L (OMIM:614083, 1/3)
- ROR2 (ROR family WNT receptor 2): autosomal recessive Robinow syndrome (OMIM:268310); brachydactyly type B1 (OMIM:113000)
- POC1A (POC1 centriolar protein A): short stature-onychodysplasia-facial dysmorphism-hypotrichosis syndrome (OMIM:614813)
- TRIP11 (thyroid hormone receptor interactor 11): achondrogenesis type IA (OMIM:200600, 1/1)
- TP63 (tumor protein p63): ectrodactyly, ectodermal dysplasia, and cleft lip-palate syndrome 3 (OMIM:604292, 1/3)
- FAAP100 (FA core complex associated protein 100): Fanconi anemia complementation group X (OMIM:621258, 1/3)

Further genes annotated to more specific terms (1):
- RPS19 (ribosomal protein S19)

Phenotype: Hypoplastic sacrum
A developmental defect characterized by undergrowth of the sacrum, which is a large, triangular bone at the base of the spine that forms by the fusing of the sacral vertebrae (S1-S5).
Identifier: HP:0004590
Synonyms: Small sacrum
Parent terms: is a Aplasia/Hypoplasia of the sacrum
Child terms with annotated genes: Hypoplastic sacral vertebrae (1)
